Organism: Arabidopsis thaliana
Source: Plant Cistrome DAP-seq (O'Malley et al. 2016) (part 1 of 2)
Assay: DAP-seq on PCR-amplified, unmethylated leaf genomic DNA
Peaks: 14579
Target rule: peak summit from 1,000 bp upstream to 200 bp downstream of the gene start

Genes with a peak near their start (5224):
2-Cys Prx B, 5PTASE11, 5PTase12, 5PTASE13, A/N-InvC, AAE12, AAE16, AAH, AAK6, AAO2, AAP2, AAP5, AAP6, AATP1, ABA4, ABCA2, ABCA5, ABCB1, ABCB17, ABCB23, ABCB4, ABCB7, ABCC4, ABCC5, ABCG11,
ABCG13, ABCG17, ABCG21, ABCG22, ABCG25, ABCG39, ABCI11, ABCI12, ABCI14, ABCI21, ABI1, ABIL1, ABIL3, ABIL4, ABP1, ABS2, ACA.l, ACA5, ACA7, ACA9, ACAT2, ACD11, ACHT2, ACHT4, ACI1,
ACL, ACL5, ACLA-1, ACO2, ACR3, ACR5, ACS, ACS11, ACS5, ACT1, ACT3, ADAP, ADC2, ADF1, ADF3, ADF5, ADF9, ADH1, ADR1-L3, ADT2, ADT4, ADT5, AFB2, AFB4, AFP2,
AGAL1, AGC1.7, AGC2-1, AGD13, AGG3, AGK2, AGL14, AGL19, AGL23, AGL26, AGL38, AGL42, AGL46, AGL48, AGL49, AGL53, AGL54, AGL56, AGL57, AGL62, AGL71, AGL72, AGL78, AGL80, AGL81,
AGL91, AGL92, AGL93, AGL95, AGL98, AGO3, AGO4, AGO5, AGO7, AGP13, AGP14, AGP16, AGP18, AGP2, AGP24, AGP4, AGP40, AGP41, AGP7, AGP9, AHG11, AHL20, AHP2, AIF1, AIM1,
AIR1, AIR3, AIR9, AKR2B, ALA2, ALAAT2, ALD1, ALDH10A8, ALDH11A3, ALDH3H1, ALDH3I1, ALG10, ALMT12, ALPHA DOX2, ALPHA-SNAP2, AMI1, AMR1, AMT1;3, AMT1;5, ANAC087, ANN6, ANNAT2, ANNAT4, ANT, AO1,
AOX1D, AP19, APC10, APC11, APE2, APO3, APR1, APRL6, APRR2, APRR6, APT1, APT3, APX1, AR401, ARAB-1, ARABIDILLO-1, ARABIDILLO-2, ARAC5, ARD3, AREB3, ARF9, ARFB1B, ARI14, ARI15, ARI9,
ARL, ARLA1C, ARLA1D, ARP5, ARP7, arpc2b, ARR11, ARSK1, ARV1, ASA2, ASE1, ASG1, ASG5, ASHH1, ASL15, ASN2, ASP4, AST56, ASY1, AT-HSFB2B, At17.1, AT1G01170, AT1G01240, AT1G01260, AT1G01300,
AT1G01490, AT1G01540, AT1G01630, AT1G01830, AT1G01840, AT1G01880, AT1G01890, AT1G02080, AT1G02290, AT1G02300, AT1G02320, AT1G02350, AT1G02630, AT1G02660, AT1G02670, AT1G02770, AT1G02810, AT1G02890, AT1G03030, AT1G03070, AT1G03210, AT1G03220, AT1G03610, AT1G03760, AT1G03890,
AT1G03982, AT1G03990, AT1G04000, AT1G04040, AT1G04171, AT1G04280, AT1G04295, AT1G04330, AT1G04360, AT1G04390, AT1G04445, AT1G04490, AT1G04660, AT1G04670, AT1G04720, AT1G04780, AT1G04790, AT1G04800, AT1G04810, AT1G05290, AT1G05291, AT1G05310, AT1G05370, AT1G05380, AT1G05575,
AT1G05650, AT1G05870, AT1G06050, AT1G06060, AT1G06090, AT1G06135, AT1G06148, AT1G06330, AT1G06440, AT1G06450, AT1G06840, AT1G06990, AT1G07485, AT1G07650, AT1G07750, AT1G07820, AT1G07830, AT1G07840, AT1G07885, AT1G07970, AT1G07985, AT1G08032, AT1G08035, AT1G08270, AT1G08280,
AT1G08580, AT1G08590, AT1G08592, AT1G08610, AT1G08670, AT1G08760, AT1G08890, AT1G08900, AT1G09010, AT1G09176, AT1G09245, AT1G09390, AT1G09440, AT1G09500, AT1G09645, AT1G09710, AT1G09794, AT1G09812, AT1G10100, AT1G10110, AT1G10140, AT1G10350, AT1G10380, AT1G10490, AT1G10820,
AT1G10900, AT1G10990, AT1G11185, AT1G11210, AT1G11340, AT1G11360, AT1G11370, AT1G11410, AT1G11550, AT1G11560, AT1G11670, AT1G11690, AT1G11710, AT1G11765, AT1G12010, AT1G12015, AT1G12330, AT1G12390, AT1G12423, AT1G12500, AT1G12530, AT1G12938, AT1G12990, AT1G13240, AT1G13390,
AT1G13448, AT1G13607, AT1G13670, AT1G13680, AT1G13930, AT1G14040, AT1G14048, AT1G14185, AT1G14210, AT1G14240, AT1G14260, AT1G14330, AT1G14450, AT1G14460, AT1G14470, AT1G14550, AT1G14670, AT1G14680, AT1G14686, AT1G14930, AT1G14960, AT1G15002, AT1G15010, AT1G15015, AT1G15030,
AT1G15060, AT1G15090, AT1G15120, AT1G15350, AT1G15530, AT1G15540, AT1G15610, AT1G15620, AT1G15640, AT1G15650, AT1G16020, AT1G16480, AT1G16489, AT1G16670, AT1G16850, AT1G16858, AT1G16860, AT1G16950, AT1G17400, AT1G17744, AT1G17780, AT1G17960, AT1G17970, AT1G18390, AT1G18460,
AT1G18871, AT1G18900, AT1G19086, AT1G19190, AT1G19200, AT1G19230, AT1G19240, AT1G19330, AT1G19340, AT1G19460, AT1G19530, AT1G19620, AT1G19900, AT1G19968, AT1G20135, AT1G20240, AT1G20250, AT1G20310, AT1G20480, AT1G20520, AT1G20590, AT1G20600, AT1G20720, AT1G20735, AT1G20823,
AT1G21000, AT1G21010, AT1G21070, AT1G21090, AT1G21660, AT1G21670, AT1G21680, AT1G21810, AT1G21864, AT1G22010, AT1G22040, AT1G22065, AT1G22067, AT1G22100, AT1G22110, AT1G22160, AT1G22170, AT1G22180, AT1G22230, AT1G22480, AT1G22610, AT1G22790, AT1G22980, AT1G23030, AT1G23037,
AT1G23050, AT1G23052, AT1G23120, AT1G23149, AT1G23150, AT1G23170, AT1G23201, AT1G23220, AT1G23270, AT1G23330, AT1G23390, AT1G23500, AT1G23520, AT1G23530, AT1G23720, AT1G23970, AT1G24010, AT1G24030, AT1G24060, AT1G24062, AT1G24110, AT1G24250, AT1G24388, AT1G24405, AT1G24485,
AT1G24620, AT1G25230, AT1G25480, AT1G26190, AT1G26208, AT1G26290, AT1G26370, AT1G26620, AT1G26680, AT1G26710, AT1G26771, AT1G26773, AT1G26790, AT1G26795, AT1G26796, AT1G26798, AT1G26799, AT1G26880, AT1G26890, AT1G27030, AT1G27050, AT1G27070, AT1G27090, AT1G27100, AT1G27110,
AT1G27200, AT1G27210, AT1G27250, AT1G27540, AT1G27595, AT1G27670, AT1G27690, AT1G27850, AT1G27880, AT1G28020, AT1G28030, AT1G28180, AT1G28240, AT1G28390, AT1G28500, AT1G28570, AT1G28580, AT1G28630, AT1G28695, AT1G28700, AT1G28710, AT1G28740, AT1G28750, AT1G29000, AT1G29010,
AT1G29025, AT1G29120, AT1G29179, AT1G29240, AT1G29550, AT1G29620, AT1G29640, AT1G29660, AT1G29670, AT1G29870, AT1G30020, AT1G30090, AT1G30130, AT1G30240, AT1G30280, AT1G30320, AT1G30350, AT1G30600, AT1G30660, AT1G30690, AT1G30710, AT1G30760, AT1G30800, AT1G30845, AT1G31040,
AT1G31050, AT1G31163, AT1G31440, AT1G31530, AT1G31710, AT1G31720, AT1G31780, AT1G31850, AT1G31940, AT1G31990, AT1G32020, AT1G32030, AT1G32090, AT1G32190, AT1G32225, AT1G32260, AT1G32290, AT1G32570, AT1G32580, AT1G32700, AT1G32910, AT1G32930, AT1G32970, AT1G32975, AT1G33055,
AT1G33110, AT1G33250, AT1G33420, AT1G33470, AT1G33770, AT1G33811, AT1G33850, AT1G33890, AT1G34020, AT1G34200, AT1G34220, AT1G34300, AT1G34340, AT1G34380, AT1G34440, AT1G35190, AT1G35330, AT1G35400, AT1G35461, AT1G35490, AT1G35560, AT1G35660, AT1G35780, AT1G36350, AT1G36390,
AT1G36622, AT1G36920, AT1G36925, AT1G36980, AT1G42440, AT1G42525, AT1G42980, AT1G43000, AT1G43020, AT1G43330, AT1G43580, AT1G43667, AT1G43980, AT1G44010, AT1G44030, AT1G44130, AT1G44160, AT1G44542, AT1G44608, AT1G44810, AT1G44960, AT1G45010, AT1G45015, AT1G45163, AT1G47300,
AT1G47317, AT1G47380, AT1G47389, AT1G47470, AT1G47765, AT1G47885, AT1G47970, AT1G48060, AT1G48090, AT1G48190, AT1G48195, AT1G48280, AT1G48325, AT1G48490, AT1G48590, AT1G48660, AT1G48670, AT1G48690, AT1G48698, AT1G48730, AT1G48740, AT1G48800, AT1G48953, AT1G48960, AT1G49032,
AT1G49050, AT1G49500, AT1G49730, AT1G49740, AT1G49840, AT1G49850, AT1G49900, AT1G49952, AT1G49960, AT1G50120, AT1G50630, AT1G50660, AT1G50750, AT1G50820, AT1G50870, AT1G50880, AT1G51000, AT1G51030, AT1G51090, AT1G51210, AT1G51290, AT1G51320, AT1G51340, AT1G51402, AT1G51440,
AT1G51520, AT1G51805, AT1G51830, AT1G51870, AT1G51970, AT1G52100, AT1G52140, AT1G52190, AT1G52200, AT1G52320, AT1G52325, AT1G52330, AT1G52440, AT1G52450, AT1G52460, AT1G52470, AT1G52560, AT1G52565, AT1G52615, AT1G52618, AT1G52670, AT1G52680, AT1G52750, AT1G52820, AT1G52860,
AT1G52870, AT1G52905, AT1G53035, AT1G53039, AT1G53040, AT1G53050, AT1G53070, AT1G53080, AT1G53163, AT1G53190, AT1G53200, AT1G53345, AT1G53400, AT1G53420, AT1G53460, AT1G53600, AT1G53640, AT1G53930, AT1G53950, AT1G54020, AT1G54420, AT1G54440, AT1G54445, AT1G54500, AT1G54640,
AT1G54680, AT1G54720, AT1G54775, AT1G54930, AT1G54950, AT1G55030, AT1G55050, AT1G55205, AT1G55220, AT1G55230, AT1G55265, AT1G55270, AT1G55360, AT1G55430, AT1G55550, AT1G55590, AT1G55750, AT1G55805, AT1G55840, AT1G56020, AT1G56090, AT1G56220, AT1G56380, AT1G56660, AT1G56700,
AT1G57550, AT1G57565, AT1G57580, AT1G57590, AT1G57600, AT1G57670, AT1G57777, AT1G57780, AT1G57790, AT1G57906, AT1G58090, AT1G58150, AT1G58265, AT1G58280, AT1G58310, AT1G58390, AT1G58410, AT1G58602, AT1G59550, AT1G59740, AT1G59835, AT1G59865, AT1G59880, AT1G59885, AT1G59950,
AT1G59960, AT1G59970, AT1G60110, AT1G60160, AT1G60200, AT1G60420, AT1G60460, AT1G60525, AT1G60545, AT1G60680, AT1G60690, AT1G60730, AT1G60740, AT1G60760, AT1G60783, AT1G60890, AT1G60900, AT1G61050, AT1G61080, AT1G61170, AT1G61180, AT1G61230, AT1G61260, AT1G61353, AT1G61420,
AT1G61640, AT1G61660, AT1G61667, AT1G61670, AT1G61690, AT1G61700, AT1G61750, AT1G61770, AT1G61795, AT1G61850, AT1G61900, AT1G61910, AT1G61930, AT1G62050, AT1G62150, AT1G62160, AT1G62240, AT1G62290, AT1G62370, AT1G62420, AT1G62690, AT1G62760, AT1G62820, AT1G62863, AT1G62870,
AT1G62978, AT1G62981, AT1G63010, AT1G63105, AT1G63410, AT1G63560, AT1G63590, AT1G63640, AT1G63720, AT1G63740, AT1G63840, AT1G63850, AT1G64235, AT1G64355, AT1G64370, AT1G64380, AT1G64530, AT1G64590, AT1G64710, AT1G64830, AT1G64840, AT1G64910, AT1G65000, AT1G65070, AT1G65240,
AT1G65250, AT1G65481, AT1G65483, AT1G65484, AT1G65780, AT1G65845, AT1G65850, AT1G65870, AT1G65900, AT1G65907, AT1G66045, AT1G66110, AT1G66440, AT1G66460, AT1G66480, AT1G66540, AT1G66620, AT1G66720, AT1G66760, AT1G66852, AT1G66855, AT1G66880, AT1G66900, AT1G66920, AT1G67020,
AT1G67210, AT1G67270, AT1G67280, AT1G67300, AT1G67328, AT1G67390, AT1G67455, AT1G67480, AT1G67510, AT1G67650, AT1G67660, AT1G67780, AT1G67790, AT1G67800, AT1G67820, AT1G67875, AT1G67910, AT1G68040, AT1G68160, AT1G68200, AT1G68250, AT1G68330, AT1G68390, AT1G68410, AT1G68420,
AT1G68440, AT1G68500, AT1G68568, AT1G68570, AT1G68600, AT1G68620, AT1G68630, AT1G68810, AT1G68862, AT1G68920, AT1G69150, AT1G69450, AT1G69485, AT1G69550, AT1G69580, AT1G69650, AT1G69710, AT1G69790, AT1G69800, AT1G69900, AT1G70000, AT1G70040, AT1G70160, AT1G70190, AT1G70200,
AT1G70250, AT1G70420, AT1G70581, AT1G70640, AT1G70740, AT1G70790, AT1G70880, AT1G70990, AT1G71020, AT1G71320, AT1G71360, AT1G71691, AT1G71710, AT1G71866, AT1G71980, AT1G72010, AT1G72080, AT1G72090, AT1G72200, AT1G72220, AT1G72250, AT1G72350, AT1G72420, AT1G72480, AT1G72510,
AT1G72880, AT1G73066, AT1G73110, AT1G73200, AT1G73210, AT1G73325, AT1G73380, AT1G73510, AT1G73580, AT1G73660, AT1G73860, AT1G74320, AT1G74490, AT1G74790, AT1G74830, AT1G74940, AT1G74990, AT1G75060, AT1G75070, AT1G75295, AT1G75530, AT1G75590, AT1G75730, AT1G75740, AT1G75760,
AT1G75770, AT1G75870, AT1G75880, AT1G75960, AT1G75970, AT1G76010, AT1G76065, AT1G76070, AT1G76110, AT1G76210, AT1G76280, AT1G76350, AT1G76380, AT1G76480, AT1G76510, AT1G76590, AT1G76640, AT1G76720, AT1G76728, AT1G76920, AT1G77100, AT1G77280, AT1G77290, AT1G77330, AT1G77500,
AT1G77525, AT1G77530, AT1G77580, AT1G77600, AT1G77640, AT1G77650, AT1G77670, AT1G77682, AT1G77700, AT1G77746, AT1G77810, AT1G77830, AT1G77840, AT1G77855, AT1G77960, AT1G78020, AT1G78040, AT1G78060, AT1G78070, AT1G78140, AT1G78150, AT1G78230, AT1G78260, AT1G78310, AT1G78410,
AT1G78460, AT1G78480, AT1G78560, AT1G78720, AT1G78790, AT1G78810, AT1G78860, AT1G78880, AT1G78882, AT1G78890, AT1G79150, AT1G79260, AT1G79300, AT1G79420, AT1G79520, AT1G79529, AT1G79870, AT1G79970, AT1G80120, AT1G80130, AT1G80170, AT1G80180, AT1G80200, AT1G80220, AT1G80450,
AT1G80470, AT1G80500, AT1G80580, AT1G80910, AT2G01023, AT2G01080, AT2G01260, AT2G01330, AT2G01480, AT2G01510, AT2G01600, AT2G01680, AT2G01690, AT2G01710, AT2G01818, AT2G01870, AT2G01900, AT2G02170, AT2G02490, AT2G02520, AT2G02640, AT2G02700, AT2G02720, AT2G02780, AT2G02835,
AT2G02840, AT2G02960, AT2G03010, AT2G03130, AT2G03180, AT2G03240, AT2G03250, AT2G03260, AT2G03270, AT2G03330, AT2G03350, AT2G03370, AT2G03380, AT2G03470, AT2G03510, AT2G03550, AT2G03570, AT2G03610, AT2G03667, AT2G03780, AT2G03931, AT2G03936, AT2G03938, AT2G04045, AT2G04060,
AT2G04063, AT2G04080, AT2G04115, AT2G04170, AT2G04190, AT2G04305, AT2G04360, AT2G04480, AT2G04680, AT2G05160, AT2G05220, AT2G05250, AT2G05310, AT2G05410, AT2G05518, AT2G05530, AT2G05590, AT2G05632, AT2G05635, AT2G05642, AT2G05786, AT2G05790, AT2G05812, AT2G05830, AT2G05914,
AT2G05970, AT2G07120, AT2G07240, AT2G07290, AT2G07310, AT2G07521, AT2G08986, AT2G10602, AT2G10921, AT2G10930, AT2G10940, AT2G11851, AT2G11852, AT2G11910, AT2G12935, AT2G13150, AT2G13430, AT2G13900, AT2G14060, AT2G14520, AT2G14690, AT2G14710, AT2G14760, AT2G14846, AT2G14870,
AT2G15020, AT2G15025, AT2G15260, AT2G15318, AT2G15320, AT2G15325, AT2G15555, AT2G15610, AT2G15695, AT2G15770, AT2G16015, AT2G16200, AT2G16210, AT2G16250, AT2G16290, AT2G16340, AT2G16385, AT2G16405, AT2G16535, AT2G16630, AT2G16790, AT2G16800, AT2G16890, AT2G16980, AT2G17150,
AT2G17160, AT2G17295, AT2G17300, AT2G17410, AT2G17500, AT2G17590, AT2G17600, AT2G17680, AT2G17850, AT2G17880, AT2G18070, AT2G18360, AT2G18370, AT2G18530, AT2G18560, AT2G18630, AT2G18680, AT2G18750, AT2G18840, AT2G18970, AT2G18980, AT2G19010, AT2G19050, AT2G19360, AT2G19390,
AT2G19400, AT2G19410, AT2G19420, AT2G19440, AT2G20050, AT2G20060, AT2G20070, AT2G20080, AT2G20100, AT2G20170, AT2G20210, AT2G20230, AT2G20280, AT2G20420, AT2G20463, AT2G20465, AT2G20619, AT2G20940, AT2G20950, AT2G21110, AT2G21188, AT2G21220, AT2G21420, AT2G21465, AT2G21550,
AT2G21570, AT2G21640, AT2G21725, AT2G21780, AT2G21840, AT2G21860, AT2G22060, AT2G22070, AT2G22220, AT2G22340, AT2G22370, AT2G22420, AT2G22440, AT2G22460, AT2G22520, AT2G22620, AT2G22720, AT2G22760, AT2G22802, AT2G22805, AT2G22880, AT2G22890, AT2G22905, AT2G23060, AT2G23100,
AT2G23110, AT2G23118, AT2G23120, AT2G23148, AT2G23171, AT2G23230, AT2G23360, AT2G23540, AT2G23755, AT2G23834, AT2G23985, AT2G24060, AT2G24205, AT2G24230, AT2G24240, AT2G24550, AT2G24860, AT2G24880, AT2G24960, AT2G25185, AT2G25220, AT2G25270, AT2G25310, AT2G25409, AT2G25420,
AT2G25482, AT2G25690, AT2G25697, AT2G25730, AT2G25800, AT2G26110, AT2G26160, AT2G26470, AT2G26520, AT2G26810, AT2G26882, AT2G27060, AT2G27180, AT2G27240, AT2G27320, AT2G27360, AT2G27390, AT2G27420, AT2G27460, AT2G27590, AT2G27660, AT2G27830, AT2G27900, AT2G27930, AT2G27940,
AT2G27950, AT2G28010, AT2G28040, AT2G28080, AT2G28270, AT2G28315, AT2G28360, AT2G28370, AT2G28410, AT2G28671, AT2G28680, AT2G28690, AT2G28810, AT2G28970, AT2G28990, AT2G29040, AT2G29250, AT2G29340, AT2G29452, AT2G29605, AT2G29620, AT2G29654, AT2G29660, AT2G29870, AT2G30032,
AT2G30230, AT2G30430, AT2G30460, AT2G30615, AT2G30690, AT2G30700, AT2G30720, AT2G30730, AT2G30930, AT2G30940, AT2G31100, AT2G31271, AT2G31370, AT2G31432, AT2G31480, AT2G31490, AT2G31540, AT2G31560, AT2G31610, AT2G31690, AT2G31740, AT2G31800, AT2G31810, AT2G31990, AT2G32140,
AT2G32210, AT2G32240, AT2G32280, AT2G32340, AT2G32430, AT2G32450, AT2G32470, AT2G32600, AT2G32760, AT2G32795, AT2G32905, AT2G32970, AT2G33170, AT2G33180, AT2G33370, AT2G33490, AT2G33550, AT2G33710, AT2G33830, AT2G33847, AT2G33970, AT2G34000, AT2G34200, AT2G34315, AT2G34580,
AT2G34585, AT2G34730, AT2G34820, AT2G35070, AT2G35130, AT2G35170, AT2G35208, AT2G35250, AT2G35260, AT2G35290, AT2G35310, AT2G35380, AT2G35470, AT2G35480, AT2G35640, AT2G35820, AT2G35859, AT2G35880, AT2G35910, AT2G36026, AT2G36030, AT2G36053, AT2G36170, AT2G36210, AT2G36255,
AT2G36260, AT2G36320, AT2G36330, AT2G36370, AT2G36440, AT2G36630, AT2G36632, AT2G36780, AT2G36792, AT2G36810, AT2G36815, AT2G36860, AT2G36885, AT2G36916, AT2G36920, AT2G36930, AT2G36940, AT2G37100, AT2G37120, AT2G37140, AT2G37362, AT2G37400, AT2G37435, AT2G37610, AT2G37730,
AT2G37840, AT2G38000, AT2G38180, AT2G38330, AT2G38370, AT2G38500, AT2G38544, AT2G38550, AT2G38646, AT2G38800, AT2G38905, AT2G39040, AT2G39130, AT2G39210, AT2G39300, AT2G39520, AT2G39640, AT2G39865, AT2G39870, AT2G39975, AT2G39980, AT2G40008, AT2G40200, AT2G40360, AT2G40390,
AT2G40480, AT2G40530, AT2G40560, AT2G40570, AT2G40720, AT2G40745, AT2G40760, AT2G40800, AT2G40820, AT2G40980, AT2G40995, AT2G41050, AT2G41060, AT2G41160, AT2G41190, AT2G41200, AT2G41312, AT2G41475, AT2G41670, AT2G41890, AT2G41960, AT2G42030, AT2G42060, AT2G42110, AT2G42150,
AT2G42300, AT2G42425, AT2G42660, AT2G42885, AT2G42970, AT2G42975, AT2G43018, AT2G43150, AT2G43260, AT2G43320, AT2G43340, AT2G43440, AT2G43470, AT2G43480, AT2G43490, AT2G43500, AT2G43660, AT2G43670, AT2G43730, AT2G43800, AT2G43860, AT2G43890, AT2G43960, AT2G44120, AT2G44230,
AT2G44370, AT2G44380, AT2G44600, AT2G44940, AT2G45290, AT2G45460, AT2G45610, AT2G45670, AT2G45920, AT2G46040, AT2G46050, AT2G46140, AT2G46150, AT2G46320, AT2G46360, AT2G46375, AT2G46420, AT2G46550, AT2G46630, AT2G46640, AT2G46890, AT2G46900, AT2G46995, AT2G47010, AT2G47330,
AT2G47340, AT2G47360, AT2G47440, AT2G47485, AT2G47530, AT2G47540, AT2G47550, AT2G47610, AT2G47790, AT2G47880, AT2G47960, AT2G48030, AT2G48060, AT3G01190, AT3G01202, AT3G01250, AT3G01260, AT3G01300, AT3G01323, AT3G01329, AT3G01513, AT3G01560, AT3G01620, AT3G01630, AT3G01720,
AT3G01730, AT3G01740, AT3G01810, AT3G01850, AT3G01860, AT3G01880, AT3G01890, AT3G02010, AT3G02160, AT3G02220, AT3G02250, AT3G02890, AT3G02910, AT3G03000, AT3G03100, AT3G03230, AT3G03270, AT3G03272, AT3G03280, AT3G03550, AT3G03776, AT3G03880, AT3G04130, AT3G04140, AT3G04390,
AT3G04525, AT3G04560, AT3G04732, AT3G04850, AT3G04854, AT3G05000, AT3G05155, AT3G05165, AT3G05170, AT3G05220, AT3G05280, AT3G05410, AT3G05685, AT3G05770, AT3G05830, AT3G05860, AT3G05905, AT3G05920, AT3G05936, AT3G05950, AT3G05990, AT3G06000, AT3G06130, AT3G06145, AT3G06210,
AT3G06660, AT3G06670, AT3G06760, AT3G06770, AT3G06840, AT3G06990, AT3G07010, AT3G07195, AT3G07270, AT3G07310, AT3G07320, AT3G07510, AT3G07600, AT3G07620, AT3G07660, AT3G07670, AT3G07730, AT3G08030, AT3G08490, AT3G08530, AT3G08670, AT3G08762, AT3G09020, AT3G09140, AT3G09320,
AT3G09735, AT3G09950, AT3G09960, AT3G10040, AT3G10090, AT3G10195, AT3G10200, AT3G10330, AT3G10510, AT3G10815, AT3G10820, AT3G10900, AT3G10970, AT3G10974, AT3G10980, AT3G11380, AT3G11530, AT3G11680, AT3G11690, AT3G11780, AT3G11800, AT3G12390, AT3G12440, AT3G12502, AT3G12510,
AT3G12590, AT3G12710, AT3G12760, AT3G12830, AT3G13000, AT3G13040, AT3G13120, AT3G13130, AT3G13227, AT3G13275, AT3G13370, AT3G13480, AT3G13560, AT3G13650, AT3G13670, AT3G13672, AT3G13740, AT3G13900, AT3G13990, AT3G14067, AT3G14240, AT3G14260, AT3G14280, AT3G14395, AT3G14520,
AT3G14540, AT3G14560, AT3G14595, AT3G14830, AT3G14840, AT3G14855, AT3G14880, AT3G15115, AT3G15240, AT3G15358, AT3G15470, AT3G15480, AT3G15490, AT3G15518, AT3G15605, AT3G15630, AT3G15640, AT3G15690, AT3G15700, AT3G15740, AT3G15750, AT3G15760, AT3G15810, AT3G15890, AT3G15940,
AT3G16117, AT3G16120, AT3G16180, AT3G16370, AT3G16432, AT3G16530, AT3G16660, AT3G16670, AT3G16700, AT3G16780, AT3G16840, AT3G16930, AT3G16960, AT3G17060, AT3G17070, AT3G17080, AT3G17160, AT3G17261, AT3G17340, AT3G17430, AT3G17500, AT3G17740, AT3G17750, AT3G17800, AT3G18060,
AT3G18410, AT3G18460, AT3G18640, AT3G18773, AT3G18840, AT3G18930, AT3G18952, AT3G19010, AT3G19030, AT3G19035, AT3G19340, AT3G19360, AT3G19370, AT3G19895, AT3G19900, AT3G20030, AT3G20150, AT3G20490, AT3G20590, AT3G20610, AT3G21080, AT3G21170, AT3G21338, AT3G21351, AT3G21540,
AT3G21600, AT3G21950, AT3G21960, AT3G21990, AT3G22104, AT3G22150, AT3G22260, AT3G22421, AT3G22540, AT3G22600, AT3G22620, AT3G22710, AT3G22730, AT3G22800, AT3G22810, AT3G22845, AT3G22968, AT3G22970, AT3G23090, AT3G23145, AT3G23160, AT3G23175, AT3G23180, AT3G23270, AT3G23550,
AT3G23570, AT3G23633, AT3G23690, AT3G23750, AT3G23840, AT3G23850, AT3G23880, AT3G23940, AT3G24060, AT3G24120, AT3G24180, AT3G24190, AT3G24216, AT3G24255, AT3G24420, AT3G24450, AT3G24460, AT3G24465, AT3G24480, AT3G24490, AT3G24513, AT3G24517, AT3G24518, AT3G24535, AT3G24690,
AT3G24750, AT3G24780, AT3G25080, AT3G25120, AT3G25130, AT3G25210, AT3G25270, AT3G25280, AT3G25290, AT3G25400, AT3G25410, AT3G25590, AT3G25600, AT3G25670, AT3G25680, AT3G25700, AT3G25715, AT3G25716, AT3G25805, AT3G25810, AT3G25970, AT3G26050, AT3G26100, AT3G26240, AT3G26340,
AT3G26445, AT3G26450, AT3G26460, AT3G26480, AT3G26510, AT3G26550, AT3G26590, AT3G26610, AT3G26860, AT3G26880, AT3G26950, AT3G27090, AT3G27100, AT3G27180, AT3G27210, AT3G27410, AT3G27415, AT3G27473, AT3G27510, AT3G27520, AT3G27610, AT3G27835, AT3G27910, AT3G27950, AT3G28270,
AT3G28410, AT3G28440, AT3G28610, AT3G28640, AT3G28690, AT3G28790, AT3G28820, AT3G28940, AT3G28950, AT3G29034, AT3G29050, AT3G29070, AT3G29140, AT3G29180, AT3G29340, AT3G29410, AT3G29570, AT3G29630, AT3G29636, AT3G30220, AT3G30300, AT3G30460, AT3G30540, AT3G30580, AT3G30730,
AT3G30778, AT3G30840, AT3G31430, AT3G32050, AT3G32052, AT3G32150, AT3G32180, AT3G32904, AT3G32980, AT3G42148, AT3G42150, AT3G42560, AT3G42860, AT3G42870, AT3G43110, AT3G43120, AT3G43180, AT3G43400, AT3G43402, AT3G43490, AT3G43520, AT3G43590, AT3G43660, AT3G43670, AT3G43850,
AT3G43890, AT3G43960, AT3G43980, AT3G44070, AT3G44090, AT3G44091, AT3G44140, AT3G44170, AT3G44190, AT3G44370, AT3G44510, AT3G44610, AT3G44704, AT3G44718, AT3G44940, AT3G45070, AT3G45080, AT3G45093, AT3G45110, AT3G45243, AT3G45245, AT3G45330, AT3G45480, AT3G45555, AT3G45580,
AT3G45680, AT3G45690, AT3G45700, AT3G45800, AT3G45840, AT3G45950, AT3G45955, AT3G46170, AT3G46190, AT3G46270, AT3G46280, AT3G46300, AT3G46310, AT3G46360, AT3G46470, AT3G46690, AT3G46700, AT3G46770, AT3G46904, AT3G46960, AT3G46990, AT3G47380, AT3G47400, AT3G47543, AT3G47550,
AT3G47630, AT3G47980, AT3G48180, AT3G48205, AT3G48344, AT3G48346, AT3G48400, AT3G48460, AT3G48570, AT3G48760, AT3G48950, AT3G49040, AT3G49115, AT3G49160, AT3G49210, AT3G49230, AT3G49520, AT3G49610, AT3G49830, AT3G49930, AT3G49970, AT3G50020, AT3G50040, AT3G50120, AT3G50123,
AT3G50140, AT3G50150, AT3G50230, AT3G50280, AT3G50290, AT3G50337, AT3G50520, AT3G50560, AT3G50580, AT3G50590, AT3G50665, AT3G50674, AT3G50695, AT3G50780, AT3G50800, AT3G50810, AT3G50835, AT3G50840, AT3G51010, AT3G51057, AT3G51070, AT3G51150, AT3G51171, AT3G51290, AT3G51330,
AT3G51360, AT3G51410, AT3G51500, AT3G51620, AT3G51660, AT3G51700, AT3G51710, AT3G51720, AT3G51940, AT3G51950, AT3G52040, AT3G52050, AT3G52260, AT3G52320, AT3G52360, AT3G52390, AT3G52480, AT3G52530, AT3G52550, AT3G52561, AT3G52565, AT3G52570, AT3G52610, AT3G52680, AT3G52742,
AT3G52790, AT3G52800, AT3G52920, AT3G53010, AT3G53080, AT3G53400, AT3G53402, AT3G53830, AT3G53860, AT3G53870, AT3G53910, AT3G54000, AT3G54070, AT3G54190, AT3G54200, AT3G54270, AT3G54550, AT3G54570, AT3G54760, AT3G54780, AT3G54790, AT3G54800, AT3G54830, AT3G54930, AT3G55140,
AT3G55230, AT3G55410, AT3G55420, AT3G55566, AT3G55573, AT3G55580, AT3G55590, AT3G55700, AT3G55720, AT3G56060, AT3G56200, AT3G56260, AT3G56270, AT3G56370, AT3G56408, AT3G56480, AT3G56550, AT3G56600, AT3G56740, AT3G56891, AT3G56900, AT3G57010, AT3G57030, AT3G57070, AT3G57200,
AT3G57220, AT3G57280, AT3G57380, AT3G57420, AT3G57630, AT3G57950, AT3G58000, AT3G58030, AT3G58060, AT3G58090, AT3G58510, AT3G58570, AT3G58720, AT3G58730, AT3G58880, AT3G58890, AT3G58960, AT3G59170, AT3G59210, AT3G59240, AT3G59320, AT3G59370, AT3G59430, AT3G59570, AT3G59650,
AT3G59730, AT3G59765, AT3G59800, AT3G59850, AT3G59890, AT3G59910, AT3G59923, AT3G60320, AT3G60470, AT3G60560, AT3G60690, AT3G60850, AT3G61160, AT3G61290, AT3G61300, AT3G61480, AT3G61500, AT3G61660, AT3G61690, AT3G61700, AT3G61790, AT3G61898, AT3G62120, AT3G62200, AT3G62220,
AT3G62270, AT3G62336, AT3G62499, AT3G62570, AT3G62620, AT3G62940, AT3G62950, AT3G63090, AT3G63233, AT3G63460, AT4G00305, AT4G00390, AT4G00420, AT4G00560, AT4G00700, AT4G00755, AT4G00810, AT4G00872, AT4G00905, AT4G00910, AT4G00955, AT4G00975, AT4G01090, AT4G01330, AT4G01335,
AT4G01610, AT4G01650, AT4G01730, AT4G01920, AT4G01925, AT4G01960, AT4G02005, AT4G02010, AT4G02100, AT4G02110, AT4G02170, AT4G02325, AT4G02340, AT4G02410, AT4G02420, AT4G02480, AT4G02580, AT4G02660, AT4G02690, AT4G02715, AT4G02740, AT4G02840, AT4G02900, AT4G03040, AT4G03285,
AT4G03290, AT4G03635, AT4G03728, AT4G03740, AT4G04077, AT4G04090, AT4G04200, AT4G04360, AT4G04580, AT4G04630, AT4G04730, AT4G04745, AT4G04750, AT4G04880, AT4G04925, AT4G04953, AT4G04980, AT4G04990, AT4G05150, AT4G05160, AT4G05490, AT4G05630, AT4G05632, AT4G06744, AT4G07786,
AT4G08028, AT4G08039, AT4G08267, AT4G08455, AT4G08530, AT4G08540, AT4G08630, AT4G08640, AT4G08691, AT4G08867, AT4G08875, AT4G08876, AT4G08910, AT4G08960, AT4G09060, AT4G09070, AT4G09100, AT4G09160, AT4G09170, AT4G09420, AT4G09500, AT4G09560, AT4G09620, AT4G09630, AT4G09760,
AT4G09770, AT4G09775, AT4G09810, AT4G09830, AT4G09890, AT4G09930, AT4G10150, AT4G10160, AT4G10210, AT4G10320, AT4G10330, AT4G10390, AT4G10470, AT4G10490, AT4G10530, AT4G10603, AT4G10695, AT4G10700, AT4G10860, AT4G10870, AT4G10895, AT4G10910, AT4G10970, AT4G11020, AT4G11030,
AT4G11190, AT4G11211, AT4G11270, AT4G11290, AT4G11355, AT4G11393, AT4G11430, AT4G11550, AT4G11610, AT4G11745, AT4G11770, AT4G11810, AT4G11910, AT4G11930, AT4G11990, AT4G12210, AT4G12410, AT4G12432, AT4G12770, AT4G12780, AT4G12810, AT4G12890, AT4G12950, AT4G13040, AT4G13110,
AT4G13400, AT4G13495, AT4G13600, AT4G13620, AT4G14000, AT4G14020, AT4G14104, AT4G14105, AT4G14380, AT4G14650, AT4G14720, AT4G14746, AT4G14819, AT4G14900, AT4G14990, AT4G15030, AT4G15053, AT4G15060, AT4G15061, AT4G15140, AT4G15460, AT4G15610, AT4G15700, AT4G15740, AT4G15750,
AT4G15765, AT4G15770, AT4G15960, AT4G15970, AT4G15980, AT4G15990, AT4G16024, AT4G16030, AT4G16045, AT4G16060, AT4G16070, AT4G16150, AT4G16155, AT4G16200, AT4G16220, AT4G16270, AT4G16442, AT4G16450, AT4G16560, AT4G16695, AT4G16765, AT4G16930, AT4G17020, AT4G17070, AT4G17080

Regulon: ATHB21 binding targets
Family: HB
GEO sample: GSM1925327
